Organism: Homo sapiens
Source: Probes & Drugs

Targets (13):
- TIMM10 (translocase of inner mitochondrial membrane 10): biochemical pActivity 4.11
- NFKB1 (nuclear factor kappa B subunit 1): biochemical pActivity 5.26
- MEN1 (menin 1): biochemical pActivity 4.68
- RORC (RAR related orphan receptor C): biochemical pActivity 5.3
- RELA (RELA proto-oncogene, NF-kB subunit): biochemical pActivity 5.26
- HPGD (15-hydroxyprostaglandin dehydrogenase): biochemical pActivity 4.8
- NPC1 (NPC intracellular cholesterol transporter 1): biochemical pActivity 5.5
- NFKB2 (nuclear factor kappa B subunit 2): biochemical pActivity 5.26
- KMT2A (lysine methyltransferase 2A): biochemical pActivity 4.68
- RAB9A (RAB9A, member RAS oncogene family): biochemical pActivity 5.45
- MAPT (microtubule associated protein tau): biochemical pActivity 7.2
- ALDH1A1 (aldehyde dehydrogenase 1 family member A1): biochemical pActivity 5.5
- SMN1 (survival of motor neuron 1, telomeric): biochemical pActivity 5.0

Compound: PD232344
